Gene set: pulse
Species: Homo sapiens
Database: Harmonizome dataset GAD Gene-Disease Associations
Set type: disease
Association: gene-disease associations curated from genetic association studies
Measurement: genetic association by data aggregation from genome-wide association and other genetic association studies

Genes (34):
AEBP2, ALDH1A1, ANOS1, ARHGAP19, ARHGAP44, CACNA2D3, CAMK4, CDC50CP, CMSS1, COL8A1, CTNNA3, DCTN6, EFNA5, FAM120A2P, FILIP1L, HDAC9, HTR2C, IRAK4, KHDRBS2, LMNTD1, MAML3, MEF2C, MGST2, MIR99AHG, PARVA,
PPP1R16B, RYR2, SLC35A5, SLC39A8, TEAD1, TRPC5, TRPS1, ZNF492, ZP4
